GO term: cerebral cortex radial glia-guided migration
Species: Bos taurus
Database: Gene Ontology annotations
Description: The radial migration of neuronal or glial precursor cells along radial glial cells during the development of the cerebral cortex.
Identifier: GO:0021801
Synonyms: cerebral cortex radial glia guided migration; cerebral cortex radial glia-dependent cell migration
Parent terms: is a cerebral cortex radially oriented cell migration; is a telencephalon glial cell migration
Child terms with annotated genes: neuronal-glial interaction involved in cerebral cortex radial glia guided migration (1); cell motility involved in cerebral cortex radial glia guided migration (3); layer formation in cerebral cortex (4)
Aspect: biological process
Evidence codes: IEA electronic annotation

Genes annotated directly (2):
- ADGRG1 (adhesion G protein-coupled receptor G1): involved in, IEA
- RTN4 (reticulon 4): involved in, IEA

Further genes annotated to more specific terms (6):
- RELN (reelin)
- DAB2IP (DAB2 interacting protein)
- SUN2 (Sad1 and UNC84 domain containing 2)
- LAMB1 (laminin subunit beta 1)
- SRGAP2 (SLIT-ROBO Rho GTPase activating protein 2)
- MBOAT7 (membrane bound O-acyltransferase domain containing 7)
